C1QTNF4 (Homo sapiens): relations recorded in curated interaction databases

C1QTNF4 interacts with ADIPOQ (BioGRID) [PMID 33961781]; L3MBTL3 (IntAct/BioGRID) [PMID 32296183]; TEPSIN (IntAct/BioGRID) [PMID 32296183]; UBQLN1 (IntAct/BioGRID) [PMID 32296183]; UBQLN2 (IntAct/BioGRID) [PMID 32296183].